Gene set: Lymphoblastoid BTO:0000773 X126.126 HM70.GM12878
Species: Homo sapiens
Database: Enrichr library ProteomicsDB 2020
Set type: proteins with high abundance in a cell line or tissue by mass spectrometry
Resource: https://www.proteomicsdb.org/

Genes (151):
EDF1, PTP4A2, TNRC18, CIZ1, USP40, IFI16, BCL7A, ACYP1, CD82, TSPAN31, ADAT1, SWAP70, TNRC6C, FCER1G, CSPP1, RAB5B, MED18, PHF12, NDUFAF3, EMC7, ELF1, IFIT2, SEMA7A, PLGRKT, RPE,
PALM2AKAP2, LYST, CENPM, WBP11, LARP6, SLC38A1, KDM3A, PFKFB4, EPC1, NOAZFP, RPA2, ACCS, CRYM, SAFB, TTC21B, ARHGAP39, TBX3, ADA, CD40, USP22, TPK1, RYBP, TSEN2, NPC1L1, STARD13,
FBXO11, ENSA, CD86, TANK, ZBTB35, POLI, TTC33, KHNYN, ESCO2, SIDT2, CASZ1, STAMBP, CARD8, NCF2, RUVBL2, BNIP3, CBFA2T2, MANSC1, EPHX2, NUBP1, SSNA1, COPS8, TCEAL3, DSCC1, FNBP1,
STAT3, TREX1, HVCN1, TFG, NDEL1, NUDT12, RGL2, SCARB1, PSMD1, KDM6A, RHOG, HDAC1, GHITM, CUEDC2, HBS1L, CIAPIN1, REST, CD48, INTS9, SENP6, LMTK2, AGFG1, SIK2, MRPS9, LPXN,
AIMP2, LENG8, GMEB2, ZBTB2, SREBF2, UBE2E3, NDUFA3, TPCN1, VPS13D, ITGB8, NDUFC1, PPIE, LATS1, TRAF1, TIMM17B, NAT1, IFI30, GTF2IRD1, ASPSCR1, RWDD4, HLA-DRB3, TM7SF3, LSM2, BCOR, EVI5,
POLR2K, FAAP100, NMI, PHF21A, GSTM1, BLNK, SF1, TRERF1, CYLD, UBXN4, NHEJ1, FAM124A, AHDC1, ADAR, BABAM1, PLXNA2, SNX14, HAUS5, SPOUT1, CD274, PSMB7, MED11, DCTD, CLPTM1, BARD1,
CRYZ
